GO term: cytoplasmic microtubule organization
Species: Nakaseomyces glabratus CBS 138
Database: Gene Ontology annotations
Description: A process that is carried out at the cellular level which results in the assembly, arrangement of constituent parts, or disassembly of structures formed of microtubules and associated proteins in the cytoplasm of a cell.
Identifier: GO:0031122
Synonyms: cytoplasmic microtubule organisation
Parent terms: is a microtubule cytoskeleton organization; is a supramolecular fiber organization
Aspect: biological process
Evidence codes: IEA electronic annotation

Genes annotated directly: acts upstream of or within, IEA (4):
- CAGL0J05742g
- CAGL0J08888g
- CAGL0L04136g
- KAR3 (Kar3p)
